MP_INCREASED_PLACENTA_APOPTOSIS
Mus musculus, MSigDB 2026.2.Mm, Mammalian Phenotype Ontology

increase in the number of cells of the placenta undergoing programmed cell death

Exact source: MP:0009658

Members (6):
Adm Apela Mecp2 Pnpla6 Slk Ssr3
